Organism: Homo sapiens
Source: CellMarker 2.0
Tissue: Uterus
Condition: Uterine sarcomas

Marker genes (2):
- CD163 (CD163 molecule): experiment (PMID 34799669)
- CD68 (CD68 molecule): experiment (PMID 34799669)

Cell type: M2 macrophage, Uterus, Uterine sarcomas
Cell Ontology: CL:0000890
Papers: FOXP3+ T cells in uterine sarcomas are associated with favorable prognosis, low extracellular matrix expression and reduced YAP activation. NPJ precision oncology 2021 (PMID 34799669)
